Gene set: regulation of protein metabolic process
Species: Homo sapiens
Database: Harmonizome dataset GO Biological Process Annotations 2025
Description: Any process that modulates the frequency, rate or extent of the chemical reactions and pathways involving a protein. (Gene Ontology, GO_0051246)
Link: http://amigo.geneontology.org/amigo/term/GO:0051246
Set type: biological process
Association: gene-biological process associations from curated gene annotations
Measurement: association by literature curation

Genes (94):
KLF4, HGS, RBM3, PM20D2, EDNRB, CSF1, MAPK8, TCOF1, PICALM, AGXT, ELP5, NR1H3, PARL, EIF2B4, CYFIP1, FOXO3, PKP3, MSI1, PCIF1, TRAF3, RHOBTB3, KLF2, NR1H2, EDN1, ELP4,
SSH1, FAF1, GSAP, LILRB2, NANOS3, ELP2, ACE, CHRFAM7A, KDELR2, GCN1, METAP1, AGTR1, PLAUR, GEMIN5, DDX25, EIF4E, SPOPL, SPOP, WDR91, SHH, AKT1, PLA2G10, ABCA7, RPL15, SERPINB4,
SERPINB13, MAPK7, CHMP6, MSI2, TGFB1, ANGPTL8, TMEM9, APP, APOE, NEDD8, UHRF1, FKBP1A, SLC25A21, LDLR, ZDHHC2, QTGAL, IL17F, DUS3L, WNT7A, ELP6, MAPKAPK5, CHEK2, MAP2K5, PUM3, MTPN,
QTMAN, METTL18, MDM2, CENATAC, SACK1D, ELP3, VPS35, INHBA, EIF2A, ATXN2, SNF8, EIF4G1, RBM4B, NOLC1, FURIN, NAT10, CNDP1, ALKBH5, WFS1
